Organism: Homo sapiens
Source: Rat Genome Database disease ontology annotations
Evidence codes: IAGP association of genotype and phenotype

Genes annotated directly (1):
- ADNP (activity dependent neuroprotector homeobox): IAGP from ClinVar PMID:24531329

Disease: hordeolum
An eyelid disease that is characterized by an infection of the sebaceous glands at the base of the eyelashes. Styes are generally caused by a Staphylococcus aureus bacterial infection.
Identifier: DOID:9909
Synonyms: boil of eyelid; furuncle of eyelid; stye; styes
Parent terms: is a eyelid disease; is a Bacterial Eye Infections
